GO term: positive regulation of natural killer cell proliferation
Species: Canis lupus familiaris
Database: Gene Ontology annotations
Description: Any process that activates or increases the frequency, rate or extent of natural killer cell proliferation.
Identifier: GO:0032819
Synonyms: positive regulation of NK cell proliferation; up regulation of natural killer cell proliferation; up-regulation of natural killer cell proliferation; upregulation of natural killer cell proliferation
Parent terms: is a positive regulation of natural killer cell activation; is a regulation of natural killer cell proliferation; is a positive regulation of lymphocyte proliferation
Regulates: positively regulates natural killer cell proliferation
Aspect: biological process
Evidence codes: IEA electronic annotation

Genes annotated directly (2):
- IL23A (interleukin 23 subunit alpha): involved in, IEA
- IL12B (interleukin 12B): involved in, IEA
